Transcription factor: ZNF787 (zinc finger protein 787)
Species: Homo sapiens
Database: DoRothEA, low-confidence levels D and E
Confidence scale: A (highest, curated) to E (lowest, predicted from motifs or co-expression)

Confidence E, positive mode of regulation (668):
ABHD17A, ACTL10, ACTR1A, ADAT3, ADPRS, ADRM1, AGPAT2, AKT1S1, ALKBH7, ALYREF, ANAPC11, ANKRD54, ANKRD9, ANTKMT, AP3D1, AP5Z1, APRT, ARAF, ARF1, ARF5, ARFRP1, ARHGDIA, ARID4A, ARL8A, ARMC5,
ARPC4, ARPC5L, ATAD3A, ATF4, ATG101, ATG4D, ATP5F1D, ATP6V0B, ATP6V0C, AUP1, AURKAIP1, AXIN1, B3GALT6, B3GAT3, B4GALT2, B4GALT3, BAD, BAG1, BAG6, BAK1, BBLN, BCAR1, BCKDK, BCL2L1, BCL2L12,
BCL7B, BHLHE40, BICRA, BLOC1S4, BOP1, BRI3, BRMS1, BSG, BTBD2, C19orf25, C19orf48P, C19orf53, C1orf122, C1QBP, C8orf82, CAPN15, CCDC107, CCDC12, CCDC124, CCDC137, CCDC85B, CCDC9, CCM2, CD302, CD320,
CDC34, CDC37, CDC42EP1, CDC42EP5, CDK16, CDK2AP2, CEBPB, CENPB, CHCHD10, CHCHD2, CHERP, CHMP1A, CHMP6, CHPF, CIAO2B, CIB1, CISD3, CITED4, CLASRP, CLPP, CLPTM1, CLTA, CLTB, CLUH, COMMD5,
COMTD1, COPE, COX4I1, COX5B, COX6A1, COX8A, CRYBG3, CSNK1G2, CSNK2B, CTBP1, CTDNEP1, CTDP1, CTU1, CTU2, CYBA, CYC1, DAPK3, DAZAP1, DCUN1D5, DDA1, DDX39A, DDX49, DDX54, DDX56, DEAF1,
DGAT1, DHX30, DHX37, DMAC2, DNPEP, DOHH, DPM2, DPM3, DPP7, DRAP1, DUS1L, DUS3L, DUSP23, DVL1, E2F4, E4F1, ECI1, ECSIT, EDF1, EEF1D, EFHD2, EIF2B4, EIF3B, EIF3G, EIF4EBP1,
EIF6, ELK1, ELOB, ELOF1, EMC6, EMC8, EMG1, ENDOG, ENTR1, EPN1, ESRRA, EVA1B, EXOSC4, FADD, FAM174C, FAM234A, FAM3A, FAM50A, FAM89B, FARSA, FASTKD4, FAU, FBL, FBRS, FBRSL1,
FBXL15, FBXL19, FBXL6, FBXO3, FBXW5, FIZ1, FJX1, FKBP2, FKBP8, FLAD1, FLYWCH2, FOXP4, FPGS, GADD45GIP1, GALK1, GATAD2A, GEMIN7, GFER, GIPC1, GIT1, GMEB2, GNA11, GNB1L, GNB2, GNG5,
GPR108, GPR137, GRINA, GRK6, GRWD1, GSK3A, GSTP1, GUK1, H2AX, HBP1, HES6, HGS, HIGD2A, HIRA, HMG20B, HMGA1, HOMER3, HPCAL1, HRAS, HSF1, HSPBP1, HSPE1, IDH3B, IDH3G, IFRD2,
IMP4, INAFM1, INTS15, IRF2BP1, ISOC2, ITFG1, JAK2, JMJD4, JTB, KAT8, KDM6B, KIAA2013, KIFC3, KLF16, KXD1, LAGE3, LAMTOR1, LAMTOR2, LAMTOR4, LAMTOR5, LANCL1, LMNB2, LONP1, LRRC41, LRWD1,
LSM10, LSM2, LSM4, LSM7, LTBR, LYPLA2, MAD2L2, MALSU1, MAP1S, MAP2K2, MAP2K3, MAP2K7, MAP3K11, MARK2, MAZ, MBD3, MBOAT7, MCAT, MCRIP1, MCRIP2, MCRS1, MED15, MED16, MED19, MED9,
METRNL, METTL26, MEX3D, MGRN1, MICOS13, MIEN1, MIER2, MIF, MIIP, MLF2, MLLT1, MLST8, MON1A, MPG, MPST, MPV17L2, MROH6, MRPL12, MRPL14, MRPL2, MRPL23, MRPL28, MRPL36, MRPL4, MRPL41,
MRPL52, MRPL54, MRPL57, MRPS12, MRPS2, MRPS24, MRPS26, MRPS34, MTFP1, MTLN, MYDGF, MYPOP, MZT2A, MZT2B, NAA10, NAA38, NAA60, NACC1, NANS, NAXE, NCBP2AS2, NCLN, NDUFA11, NDUFA13, NDUFA2,
NDUFA3, NDUFAF3, NDUFAF8, NDUFB11, NDUFB7, NDUFS6, NDUFS7, NDUFS8, NECTIN2, NELFB, NELFE, NFKBIB, NFKBIL1, NHP2, NICOL1, NME2, NOC4L, NOP10, NOP53, NOSIP, NR1H2, NR2C2AP, NR2F6, NSUN5, NT5C,
NTMT1, NUBP2, NUDC, NUTF2, NXT1, OAZ1, ORAI1, OTUB1, OXR1, P2RY11, PAXX, PCSK1N, PDF, PDXP, PEF1, PELP1, PES1, PET117, PEX14, PEX16, PFDN2, PFDN6, PFN1, PGAP6, PGLS,
PHB2, PHPT1, PHRF1, PIAS4, PIM3, PIN1, PINX1, PISD, PLEKHJ1, PMPCA, POLD2, POLE4, POLR2E, POLR2H, POLR2I, POLR2J, POLR2L, POLRMT, POP7, POR, PPAN, PPP1CA, PPP1R14B, PPP1R35, PPP1R37,
PPP2R1A, PPP4C, PQBP1, PRCC, PRELID1, PRKCSH, PRMT1, PRPF31, PRR7, PSENEN, PSMA7, PSMB3, PSMB4, PSMD3, PSMD8, PSMD9, PSMG3, PTBP1, PTCD1, PTDSS2, PTGES2, PTPMT1, PTRH2, PUF60, PUS1,
PUSL1, R3HDM4, RAB11B, RAB1B, RAB5IF, RABAC1, RABL6, RAD23A, RALY, RANBP1, RANGAP1, RARA, RASAL2, RBM42, RCE1, REPIN1, REXO1, REXO4, RFXANK, RHOD, RHOG, RHOT2, RIN1, RITA1, RNF126,
RNF167, RNF220, RNF25, RNH1, RNPS1, ROMO1, RPL10, RPL13, RPL13A, RPL18, RPL18A, RPL28, RPL35, RPL36, RPL38, RPL8, RPLP1, RPLP2, RPS15, RPS16, RPS19, RPS19BP1, RPS2, RPS21, RPS28,
RPS29, RPS5, RPS6KA4, RPS6KB2, RPS7, RPS9, RPUSD1, RRP1, RRP7A, RRP9, RRS1, RTL8A, RUVBL2, SART1, SBNO2, SCAF1, SCAMP3, SCAMP4, SCAND1, SCARF2, SCO2, SCP2, SCRIB, SCYL1, SDF2L1,
SDF4, SDHAF1, SDHAF2, SEC13, SEC61B, SELENOH, SERF2, SERTAD1, SF3A2, SF3B5, SGTA, SH2B2, SH3GL1, SHARPIN, SHB, SHISA5, SIRT6, SLC25A22, SLC25A28, SLC25A39, SLC25A6, SLC35A4, SLC39A3, SLC52A2, SLC66A1,
SLC66A2, SLC75A1, SLX9, SMARCB1, SNAPC2, SNRPA, SNRPB, SNRPC, SNRPD2, SNU13, SPAG7, SPATA2L, SPHK1, SRA1, SRM, SSBP4, SSNA1, SSR4, SSU72, STK11, STK35, STOML1, STOML2, STRN4, STUB1,
STX10, STX4, STX5, SURF2, SURF6, SYNGR2, TAF10, TBC1D10B, TBL3, TCOF1, TESK1, TFEB, TFPT, THAP4, THOC6, TICAM1, TIMM10, TIMM13, TIMM17B, TIMM29, TIMM44, TIMM50, TLNRD1, TMEM11, TMEM115,
TMEM129, TMEM147, TMEM160, TMEM161A, TMEM208, TMEM222, TMEM238, TMEM245, TMEM259, TMUB1, TNIP2, TOLLIP, TOMM22, TOMM40, TP53I13, TPD52L2, TPGS1, TPRN, TRABD, TRAPPC5, TRIM11, TRIM28, TRIM8, TRIR, TRMT1,
TRMT61A, TSC22D4, TSEN34, TSPO, TSR3, TSSC4, TUBGCP2, TUSC2, TXNL4A, U2AF2, UBA52, UBALD1, UBALD2, UBE2J2, UBE2M, UBE2S, UBL4A, UBL5, UBTD1, UCN, UPF1, UQCC3, UQCC4, UQCR11, URM1,
USE1, USF2, UXT, VPS37C, VPS41, VPS4A, VWA1, WDR13, WDR18, WDR24, WDR5, WDR83OS, WIZ, YDJC, YIF1A, YJU2, ZBTB17, ZBTB45, ZBTB7A, ZC3H3, ZFPM1, ZMYND19, ZNF282, ZNF316, ZNF358,
ZNF408, ZNF414, ZNF428, ZNF444, ZNF467, ZNF513, ZNF524, ZNF579, ZNF593, ZNF598, ZNF628, ZNF653, ZNF672, ZNF771, ZNF865, ZNHIT1, ZNHIT2, ZNRD2
